# autosomal recessive congenital ichthyosis 10

Organism: Homo sapiens
Source: Rat Genome Database disease ontology annotations
Evidence codes: IAGP association of genotype and phenotype; ISS sequence or structural similarity

An autosomal recessive congenital ichthyosis characterized by generalized ichthyosis, moderade erythroderma, palmoplantar keratoderma and hypergranulosis that has material basis in homozygous mutation in the PNPLA1 gene on chromosome 6p21.

Genes annotated directly (1):
- PNPLA1 (patatin like domain 1, omega-hydroxyceramide transacylase): IAGP from ClinVar; IAGP from OMIM; IAGP from ClinVar PMID:22246504; 6 more

Identifier: DOID:0060719
Synonyms: ARCI10; Ichthyosis, PNPLA1-related; PNPLA1-RELATED CONDITION
Parent terms: is a autosomal recessive congenital ichthyosis
